LINC00323
Homo sapiens, Enrichr library lncHUB lncRNA Co-Expression

Set type: genes whose expression correlates most with the named gene across public RNA-seq samples
Resource: https://amp.pharm.mssm.edu/lnchub/

Genes (100):
- ACAT1 (acetyl-CoA acetyltransferase 1)
- ACSS3 (acyl-CoA synthetase short chain family member 3)
- AMPD3 (adenosine monophosphate deaminase 3)
- ARL6 (ARF like GTPase 6)
- ATP6AP2 (ATPase H+ transporting accessory protein 2)
- ATP6V0A4 (ATPase H+ transporting V0 subunit a4)
- ATP6V0C (ATPase H+ transporting V0 subunit c)
- ATP6V0D2 (ATPase H+ transporting V0 subunit d2)
- ATP6V1A (ATPase H+ transporting V1 subunit A)
- ATP6V1B1 (ATPase H+ transporting V1 subunit B1)
- ATP6V1D (ATPase H+ transporting V1 subunit D)
- ATP6V1F (ATPase H+ transporting V1 subunit F)
- ATP6V1G3 (ATPase H+ transporting V1 subunit G3)
- BACE2 (beta-secretase 2)
- BSND (barttin CLCNK type accessory subunit beta)
- C3orf18 (chromosome 3 open reading frame 18)
- CA12 (carbonic anhydrase 12)
- CLCNKB (chloride voltage-gated channel Kb)
- CLDN8 (claudin 8)
- CLNK (cytokine dependent hematopoietic cell linker)
- CNTNAP5 (contactin associated protein family member 5)
- CR1L (complement C3b/C4b receptor 1 like)
- DEFB1 (defensin beta 1)
- DMRT2 (doublesex and mab-3 related transcription factor 2)
- DNASE1 (deoxyribonuclease 1)
- DUSP15 (dual specificity phosphatase 15)
- ERP27 (endoplasmic reticulum protein 27)
- FGF9 (fibroblast growth factor 9)
- FOXI1 (forkhead box I1)
- FXYD2 (FXYD domain containing ion transport regulator 2)
- FXYD6-FXYD2 (FXYD6-FXYD2 readthrough)
- GABARAPL1 (GABA type A receptor associated protein like 1)
- GALNT17 (polypeptide N-acetylgalactosaminyltransferase 17)
- GPAT3 (glycerol-3-phosphate acyltransferase 3)
- GPRC6A (G protein-coupled receptor class C group 6 member A)
- HAGHL (hydroxyacylglutathione hydrolase like)
- HEPACAM2 (HEPACAM family member 2)
- HSD11B2 (hydroxysteroid 11-beta dehydrogenase 2)
- INSYN1 (inhibitory synaptic factor 1)
- KATNAL2 (katanin catalytic subunit A1 like 2)
- KIF13B (kinesin family member 13B)
- KIF21A (kinesin family member 21A)
- KLHL3 (kelch like family member 3)
- KLK15 (kallikrein related peptidase 15)
- KRTAP5-3 (keratin associated protein 5-3)
- KRTAP5-8 (keratin associated protein 5-8)
- LIN7A (lin-7 cell polarity scaffold A)
- LOC107983987 (small integral membrane protein 34B)
- LRIT3 (leucine rich repeat, Ig-like and transmembrane domains 3)
- LRRC14B (leucine rich repeat containing 14B)
- MOB1B (MOB kinase activator 1B)
- MUC20 (mucin 20, cell surface associated)
- MYO1H (myosin IH)
- NNT (nicotinamide nucleotide transhydrogenase)
- NRG2 (neuregulin 2)
- ODAD3 (outer dynein arm docking complex subunit 3)
- OGDHL (oxoglutarate dehydrogenase L)
- OR1L8 (olfactory receptor family 1 subfamily L member 8)
- OXCT1 (3-oxoacid CoA-transferase 1)
- PACRG (parkin coregulated)
- PLA2G4F (phospholipase A2 group IVF)
- PLCG2 (phospholipase C gamma 2)
- PLEKHB2 (pleckstrin homology domain containing B2)
- PPARGC1A (PPARG coactivator 1 alpha)
- PRKAG2 (protein kinase AMP-activated non-catalytic subunit gamma 2)
- PTGER3 (prostaglandin E receptor 3)
- PVALB (parvalbumin)
- PXK (PX domain containing serine/threonine kinase like)
- RAB40B (RAB40B, member RAS oncogene family)
- RCAN2 (regulator of calcineurin 2)
- RRAGD (Ras related GTP binding D)
- RTP2 (receptor transporter protein 2)
- SCIN (scinderin)
- SLC16A7 (solute carrier family 16 member 7)
- SLC25A4 (solute carrier family 25 member 4)
- SLC39A13 (solute carrier family 39 member 13)
- SLC43A2 (solute carrier family 43 member 2)
- SLC4A1 (solute carrier family 4 member 1 (Diego blood group))
- SLC4A9 (solute carrier family 4 member 9)
- SMIM34 (small integral membrane protein 34)
- SMIM5 (small integral membrane protein 5)
- STAP1 (signal transducing adaptor family member 1)
- SYT10 (synaptotagmin 10)
- TANGO2 (transport and golgi organization 2 homolog)
- TBC1D1 (TBC1 domain family member 1)
- TBC1D14 (TBC1 domain family member 14)
- TEX264 (testis expressed 264, ER-phagy receptor)
- TFCP2L1 (transcription factor CP2 like 1)
- THSD7A (thrombospondin type 1 domain containing 7A)
- TIMD4 (T cell immunoglobulin and mucin domain containing 4)
- TMEM101 (transmembrane protein 101)
- TMEM116 (transmembrane protein 116)
- TMEM213 (transmembrane protein 213)
- TMEM255A (transmembrane protein 255A)
- TMEM38A (transmembrane protein 38A)
- TMEM61 (transmembrane protein 61)
- TRIM50 (tripartite motif containing 50)
- TSPAN5 (tetraspanin 5)
- UBE2Q2P16 (UBE2Q2 pseudogene 16)
- ZDHHC23 (zDHHC palmitoyltransferase 23)
